Disease: exostosis
Species: Xenopus tropicalis
Database: Alliance of Genome Resources disease annotations
Description: A hyperostosis that involves formation of new bone on the surface of preexisting bone.
Identifier: DOID:203
Synonyms: bony outgrowth; exostoses; orbital exostosis; swimmer's exostosis
Parent terms: is a hyperostosis
Child terms with annotated genes: hereditary multiple exostoses (5)
Evidence codes: IEA electronic annotation

Associated genes (2):
- gh2 (growth hormone 2): marker via orthology, IEA based on Gh1 (Rno)
- igf1 (insulin like growth factor 1): marker via orthology, IEA based on Igf1 (Rno)

Further genes annotated to more specific terms (5):
- ptpn11 (protein tyrosine phosphatase, non-receptor type 11)
- ext1 (exostosin glycosyltransferase 1)
- pth1r (parathyroid hormone 1 receptor)
- extl3 (exostosin like glycosyltransferase 3)
- ext2 (exostosin glycosyltransferase 2)
